ZEB2 (zinc finger E-box binding homeobox 2) (part 1 of 3)
Homo sapiens, TFLink, small- and large-scale evidence

Targets (8443):
AAAS, AACS, AADACL3, AAK1, AAMDC, AAMP, AAR2, AARS1, AARSD1, AASDH, AATF, ABCA10, ABCA2, ABCA3, ABCA6, ABCA7, ABCB8, ABCB9, ABCC1, ABCC3, ABCC5, ABCC8, ABCD1, ABCE1, ABCF1,
ABCF2, ABCF3, ABCG1, ABCG5, ABHD11, ABHD12, ABHD13, ABHD14A, ABHD14A-ACY1, ABHD14B, ABHD15, ABHD16A, ABHD17A, ABHD17B, ABHD18, ABHD2, ABHD3, ABHD4, ABHD5, ABHD6, ABI1, ABI2, ABITRAM, ABL1, ABL2,
ABLIM1, ABLIM2, ABR, ABT1, ACAA1, ACACB, ACAD10, ACAD11, ACAD8, ACAD9, ACADM, ACADS, ACADVL, ACAP2, ACAP3, ACAT1, ACAT2, ACBD3, ACBD4, ACBD5, ACBD6, ACBD7, ACHE, ACKR2, ACLY,
ACO2, ACOT13, ACOT8, ACOX2, ACP2, ACP5, ACP6, ACSBG2, ACSF2, ACSF3, ACSL1, ACSL3, ACSL4, ACSL6, ACSM1, ACSM3, ACSM4, ACSS2, ACTB, ACTL6B, ACTL8, ACTMAP, ACTN1, ACTN2, ACTN3,
ACTR1A, ACTR1B, ACTR2, ACTR3, ACTR3B, ACTR3C, ACTR5, ACTR6, ACTRT3, ACVR1, ACVR2A, ACVR2B, ACVRL1, ACY1, ACYP1, ACYP2, ADA, ADAM10, ADAM11, ADAM15, ADAM17, ADAM19, ADAM8, ADAMTS1, ADAMTS10,
ADAMTS14, ADAMTS19, ADAMTS3, ADAMTS4, ADAMTS6, ADAP2, ADAR, ADARB1, ADAT1, ADAT2, ADAT3, ADCK1, ADCK2, ADCY3, ADCY7, ADGRB3, ADGRD1, ADGRE3, ADGRE5, ADGRF4, ADGRG1, ADGRG3, ADGRV1, ADH5, ADHFE1,
ADI1, ADIPOR1, ADIPOR2, ADIRF, ADK, ADM, ADNP, ADO, ADORA3, ADPRHL1, ADPRS, ADRA1A, ADRA1B, ADRA1D, ADRA2C, ADRM1, ADSL, ADSS1, ADSS2, AEN, AFDN, AFF1, AFG1L, AFG2A, AFG2B,
AFMID, AFP, AFTPH, AGA, AGAP3, AGBL3, AGBL5, AGGF1, AGK, AGL, AGO1, AGO3, AGO4, AGPAT1, AGPAT3, AGPAT4, AGPAT5, AGPS, AGTPBP1, AHCTF1, AHCY, AHCYL1, AHCYL2, AHDC1, AHI1,
AHNAK, AHNAK2, AHR, AHRR, AHSA1, AHSA2P, AHSP, AIDA, AIF1, AIFM1, AIFM2, AIG1, AIMP1, AIMP2, AIP, AIRIM, AJUBA, AK6, AK7, AK9, AKAP10, AKAP11, AKAP3, AKAP9, AKIP1,
AKIRIN2, AKNAD1, AKR1A1, AKR1B15, AKR1C3, AKR7A2, AKT1, AKT1S1, AKT3, ALAD, ALAS1, ALDH1A1, ALDH1A2, ALDH1B1, ALDH2, ALDH5A1, ALDH9A1, ALDOA, ALG1, ALG10, ALG10B, ALG11, ALG14, ALG3, ALG5,
ALG8, ALKBH1, ALKBH2, ALKBH3, ALKBH4, ALKBH6, ALKBH7, ALKBH8, ALMS1, ALOX12, ALOX5, ALOXE3, ALPK1, ALPL, ALS2, ALYREF, AMBRA1, AMD1, AMFR, AMHR2, AMIGO2, AMMECR1, AMMECR1L, AMN1, AMOTL1,
AMPD3, AMPH, ANAPC1, ANAPC11, ANAPC15, ANAPC16, ANAPC2, ANAPC5, ANG, ANGEL1, ANGEL2, ANGPTL4, ANGPTL6, ANK2, ANKEF1, ANKHD1, ANKHD1-EIF4EBP3, ANKIB1, ANKLE2, ANKRA2, ANKRD1, ANKRD10, ANKRD11, ANKRD12, ANKRD13A,
ANKRD13C, ANKRD16, ANKRD23, ANKRD24, ANKRD27, ANKRD28, ANKRD31, ANKRD33, ANKRD34A, ANKRD36B, ANKRD37, ANKRD39, ANKRD40, ANKRD42, ANKRD45, ANKRD46, ANKRD49, ANKRD50, ANKRD52, ANKRD54, ANKRD63, ANKRD9, ANKS1A, ANKS1B, ANKS6,
ANLN, ANO10, ANO6, ANO7, ANO8, ANP32A, ANP32B, ANP32E, ANPEP, ANTXR2, ANXA1, ANXA11, ANXA2, ANXA2R, ANXA3, ANXA4, ANXA6, ANXA7, AOPEP, AP1AR, AP1B1, AP1G1, AP1G2, AP1M1, AP1M2,
AP1S1, AP1S2, AP1S3, AP2B1, AP2M1, AP2S1, AP3B1, AP3B2, AP3M2, AP3S1, AP3S2, AP4B1, AP4E1, AP4M1, AP5S1, APBA2, APBA3, APBB2, APBB3, APC, APEH, APH1A, APH1B, APIP, APLF,
APOBEC2, APOBEC3B, APOBEC3D, APOBEC3H, APOBR, APOC1, APOC2, APOE, APOL2, APOL6, APOLD1, APOM, APOO, APPL1, APPL2, APRT, APTX, AQP10, AQP6, AQP8, AQR, ARAF, ARAP1, ARAP3, ARB2A,
AREG, ARF1, ARF3, ARF5, ARF6, ARFGAP1, ARFGAP2, ARFGAP3, ARFGEF2, ARFIP1, ARFIP2, ARG2, ARHGAP1, ARHGAP10, ARHGAP17, ARHGAP18, ARHGAP19, ARHGAP21, ARHGAP22, ARHGAP23, ARHGAP25, ARHGAP26, ARHGAP27, ARHGAP28, ARHGAP30,
ARHGAP4, ARHGAP40, ARHGAP42, ARHGAP45, ARHGAP5, ARHGDIA, ARHGEF1, ARHGEF10, ARHGEF11, ARHGEF12, ARHGEF16, ARHGEF18, ARHGEF26, ARHGEF37, ARHGEF40, ARHGEF6, ARHGEF7, ARID1A, ARID1B, ARID2, ARID3A, ARID4A, ARID4B, ARID5A, ARIH1,
ARIH2, ARIH2OS, ARK2C, ARK2N, ARL1, ARL11, ARL14EP, ARL14EPL, ARL15, ARL2, ARL2-SNX15, ARL2BP, ARL3, ARL4A, ARL5A, ARL5B, ARL6, ARL6IP1, ARL6IP4, ARL8B, ARMC1, ARMC10, ARMC12, ARMC5, ARMC8,
ARMCX6, ARMH2, ARMH3, ARNT, ARPC2, ARPC5, ARPC5L, ARPP19, ARRB1, ARRB2, ARRDC2, ARRDC3, ARSA, ARSK, ART5, ARV1, ARVCF, ASAH1, ASAH2B, ASAP1, ASAP2, ASAP3, ASB3, ASB6, ASB7,
ASB8, ASCC1, ASCC2, ASCC3, ASF1A, ASF1B, ASH2L, ASIC4, ASMTL, ASNS, ASPHD1, ASPSCR1, ASS1, ASTL, ASXL1, ASXL2, ATAD2, ATAD3A, ATAD3B, ATAD5, ATF1, ATF2, ATF3, ATF5, ATF6,
ATF6B, ATF7IP2, ATG10, ATG101, ATG12, ATG13, ATG14, ATG16L1, ATG16L2, ATG2B, ATG3, ATG4A, ATG4B, ATG4C, ATG4D, ATG5, ATG9B, ATIC, ATL1, ATL2, ATL3, ATMIN, ATN1, ATOSA, ATP10D,
ATP11A, ATP11B, ATP13A1, ATP13A2, ATP13A4, ATP1A1, ATP1B1, ATP1B3, ATP23, ATP2A2, ATP2A3, ATP2B1, ATP2B4, ATP2C1, ATP5F1A, ATP5F1D, ATP5F1E, ATP5MC1, ATP5MC2, ATP5MC3, ATP5ME, ATP5MF, ATP5MF-PTCD1, ATP5MG, ATP5MJ,
ATP5PF, ATP5PO, ATP6AP1, ATP6AP1L, ATP6V0A1, ATP6V0A2, ATP6V0B, ATP6V0C, ATP6V0D1, ATP6V0E2, ATP6V1A, ATP6V1C1, ATP6V1C2, ATP6V1E1, ATP6V1E2, ATP6V1F, ATP6V1G2, ATP6V1G2-DDX39B, ATP8A1, ATP8A2, ATP8B2, ATP8B3, ATP8B4, ATP9B, ATPAF1,
ATPAF2, ATPSCKMT, ATR, ATRAID, ATRIP, ATXN1, ATXN2, ATXN2L, ATXN3, ATXN7, ATXN7L2, ATXN7L3B, AUNIP, AUP1, AURKA, AURKAIP1, AURKB, AUTS2, AVL9, AVP, AXDND1, AXL, AZGP1, AZI2, AZIN1,
AZU1, B2M, B3GALNT2, B3GALT4, B3GALT6, B3GAT3, B3GLCT, B3GNT3, B3GNT5, B3GNT6, B3GNT7, B4GALNT1, B4GALT1, B4GALT3, B4GAT1, BABAM1, BABAM2, BACE2, BACH1, BACH2, BAG1, BAG2, BAG3, BAG5, BAG6,
BAHCC1, BAIAP2, BAIAP2L1, BAIAP3, BAK1, BANF1, BANP, BARD1, BARHL1, BASP1, BATF2, BATF3, BAX, BAZ2A, BAZ2B, BBC3, BBIP1, BBLN, BBS1, BBS10, BBS12, BBS9, BCAP31, BCAR3, BCAS2,
BCAS3, BCAS4, BCAT1, BCAT2, BCDIN3D, BCKDHA, BCKDK, BCL10, BCL11B, BCL2, BCL2L1, BCL2L11, BCL2L12, BCL2L13, BCL2L2, BCL7A, BCL7B, BCL7C, BCL9L, BCORL1, BCR, BCS1L, BDH1, BDH2, BDKRB2,
BDP1, BECN1, BEGAIN, BEND6, BEST1, BET1, BEX2, BEX3, BFSP1, BHLHE40, BHMT, BICD1, BICD2, BICDL1, BICRAL, BIN1, BIRC2, BIRC3, BIRC5, BIRC6, BIRC7, BIVM, BIVM-ERCC5, BLCAP, BLOC1S1,
BLOC1S5, BLOC1S5-TXNDC5, BLOC1S6, BLTP2, BLTP3A, BLTP3B, BLVRA, BLZF1, BMAL1, BMAL2, BMF, BMI1, BMP2K, BMPR1A, BMS1, BNIP1, BNIP2, BNIP3L, BNIP5, BOD1, BOD1L1, BOK, BOLA1, BOLA3, BOP1,
BORCS5, BORCS6, BORCS7, BORCS7-ASMT, BORCS8, BPGM, BPHL, BPIFC, BPNT1, BPTF, BRAF, BRAP, BRAT1, BRCA1, BRD10, BRD2, BRD3OS, BRD4, BRD7, BRD8, BRF1, BRF2, BRI3, BRI3BP, BRICD5,
BRIP1, BRIX1, BRME1, BRMS1, BRMS1L, BROX, BRPF1, BRPF3, BRSK1, BRWD1, BSCL2, BSDC1, BSG, BSPRY, BTAF1, BTBD19, BTBD2, BTBD7, BTF3, BTF3L4, BTG1, BTG2, BTK, BTN2A2, BTN3A1,
BTN3A2, BTN3A3, BTNL9, BTRC, BUB1, BUB1B, BUB3, BUD31, BYSL, BZW1, BZW2, C10orf143, C11orf21, C11orf24, C11orf52, C11orf68, C11orf71, C11orf96, C11orf98, C12orf43, C12orf76, C14orf119, C14orf180, C14orf93, C15orf40,
C15orf61, C16orf46, C16orf86, C17orf58, C17orf75, C18orf21, C19orf12, C19orf25, C19orf38, C19orf44, C19orf47, C19orf53, C19orf67, C19orf81, C1GALT1C1L, C1orf116, C1orf159, C1orf167, C1orf174, C1orf198, C1orf210, C1orf232, C1QBP, C1QL1, C1QL4,
C1RL, C2, C20orf141, C20orf203, C20orf96, C21orf58, C22orf31, C22orf39, C22orf46P, C2CD2L, C2CD3, C2CD4B, C2CD5, C2orf15, C2orf42, C2orf68, C2orf76, C2orf81, C2orf92, C3, C3AR1, C3orf38, C3orf80, C3orf86P, C4A,
C4orf33, C4orf46, C5, C5AR2, C5orf34, C5orf47, C5orf63, C6orf120, C6orf136, C6orf47, C6orf52, C6orf62, C6orf89, C7orf25, C8G, C8orf33, C8orf34, C8orf44, C8orf58, C8orf74, C8orf76, C8orf82, C8orf88, C9, C9orf40,
C9orf43, C9orf72, CA11, CA12, CA13, CA8, CAAP1, CAB39L, CABIN1, CABLES2, CACFD1, CACHD1, CACNA1C, CACNA1D, CACNA1F, CACNB1, CACNB2, CACNB3, CACNG7, CACTIN, CACUL1, CACYBP, CADM4, CAGE1, CALCOCO1,
CALCOCO2, CALCRL, CALHM5, CALM1, CALM2, CALM3, CALR, CALR3, CALU, CAMK1, CAMK2A, CAMK2D, CAMK2G, CAMK2N1, CAMKK1, CAMKK2, CAMKMT, CAMLG, CAMP, CAMSAP2, CAND1, CAND2, CANT1, CAP1, CAP2,
CAPG, CAPN1, CAPN10, CAPN15, CAPN7, CAPNS1, CAPRIN2, CAPS2, CAPZA2, CAPZB, CARD10, CARD11, CARD14, CARD19, CARD6, CARD8, CARF, CARHSP1, CARM1, CARMIL1, CARNMT1, CARS1, CASC3, CASK, CASKIN2,
CASP10, CASP14, CASP2, CASP3, CASP8, CASP9, CASS4, CASTOR2, CASTOR3P, CASZ1, CAT, CATSPER4, CATSPERD, CATSPERE, CATSPERZ, CAV1, CAV2, CAVIN2, CBFA2T2, CBFA2T3, CBFB, CBLC, CBLL1, CBLN3, CBR1,
CBR4, CBX1, CBX2, CBX4, CBX5, CBX6, CBY1, CC2D1A, CC2D2A, CCAR2, CCBE1, CCDC102B, CCDC106, CCDC107, CCDC110, CCDC112, CCDC117, CCDC12, CCDC121, CCDC124, CCDC125, CCDC126, CCDC142, CCDC146, CCDC148,
CCDC15, CCDC150, CCDC159, CCDC163, CCDC167, CCDC171, CCDC174, CCDC175, CCDC18, CCDC184, CCDC186, CCDC187, CCDC191, CCDC192, CCDC194, CCDC22, CCDC25, CCDC28A, CCDC28A-AS1, CCDC3, CCDC30, CCDC32, CCDC33, CCDC40, CCDC42,
CCDC43, CCDC47, CCDC50, CCDC57, CCDC6, CCDC69, CCDC70, CCDC71L, CCDC74B, CCDC77, CCDC8, CCDC82, CCDC85A, CCDC85B, CCDC85C, CCDC86, CCDC88A, CCDC88B, CCDC9, CCDC90B, CCDC91, CCDC92, CCDC97, CCHCR1, CCL24,
CCL27, CCM2, CCN1, CCN2, CCNB1, CCNB1IP1, CCNB2, CCNC, CCND2, CCND3, CCNDBP1, CCNE1, CCNE2, CCNF, CCNG1, CCNG2, CCNH, CCNI, CCNI2, CCNJL, CCNK, CCNL1, CCNQ, CCNT1, CCNT2,
CCP110, CCR1, CCRL2, CCS, CCSER2, CCT2, CCT3, CCT4, CCT6A, CCT6B, CCT7, CD14, CD164, CD207, CD22, CD226, CD274, CD2AP, CD2BP2, CD300LF, CD33, CD37, CD3D, CD3G, CD52,
CD53, CD55, CD59, CD63, CD69, CD70, CD72, CD74, CD99L2, CDC123, CDC14B, CDC16, CDC20, CDC20B, CDC23, CDC25B, CDC25C, CDC26, CDC27, CDC37, CDC37L1, CDC40, CDC42, CDC42BPA, CDC42BPG,
CDC42EP3, CDC42EP4, CDC42EP5, CDC42SE1, CDC42SE2, CDC45, CDC50A, CDC6, CDC7, CDC73, CDCA2, CDCA3, CDCA4, CDCA7, CDCA8, CDCP1, CDH1, CDH24, CDHR2, CDHR3, CDIN1, CDIP1, CDK1, CDK10, CDK13,
CDK18, CDK19, CDK20, CDK2AP1, CDK4, CDK5, CDK5RAP1, CDK5RAP2, CDK5RAP3, CDK6, CDK7, CDK8, CDK9, CDKAL1, CDKL1, CDKL3, CDKN1C, CDKN2A, CDKN2AIP, CDKN2C, CDKN2D, CDON, CDR2, CDS1, CDS2,
CDT1, CEACAM16, CEACAM19, CEACAM21, CEACAM5, CEACAM7, CEBPE, CEBPG, CEBPZ, CEBPZOS, CECR2, CELA2A, CELF2, CELF3, CELF6, CELSR3, CEMP1, CENATAC, CENPB, CENPBD1P, CENPC, CENPE, CENPH, CENPI, CENPK,
CENPL, CENPN, CENPO, CENPP, CENPQ, CENPS, CENPS-CORT, CENPT, CENPU, CENPV, CENPW, CENPX, CEP104, CEP120, CEP128, CEP135, CEP152, CEP162, CEP170, CEP170B, CEP192, CEP250, CEP290, CEP350, CEP43,
CEP44, CEP57L1, CEP63, CEP70, CEP76, CEP85, CEP85L, CEP95, CERCAM, CERS1, CERS2, CERS4, CERT1, CES2, CETN3, CFAP107, CFAP144, CFAP20, CFAP206, CFAP210, CFAP221, CFAP251, CFAP298, CFAP298-TCP10L, CFAP36,
CFAP410, CFAP418, CFAP43, CFAP54, CFAP61, CFAP68, CFAP69, CFAP74, CFAP95, CFAP96, CFAP97, CFAP99, CFDP1, CFL1, CFLAR, CFP, CGB1, CGB7, CGGBP1, CGRRF1, CHAC1, CHAC2, CHAMP1, CHCHD1, CHCHD2,
CHCHD3, CHCHD4, CHCHD5, CHCHD6, CHCT1, CHD1, CHD1L, CHD2, CHD8, CHD9, CHEK2, CHFR, CHIC2, CHIT1, CHKB, CHLSN, CHM, CHML, CHMP1A, CHMP2A, CHMP2B, CHMP3, CHMP4A, CHMP4B, CHMP4C,
CHMP6, CHMP7, CHORDC1, CHP1, CHP2, CHPF, CHPF2, CHPT1, CHRAC1, CHRNA5, CHRNB1, CHRNE, CHST10, CHST11, CHST12, CHST15, CHST2, CHSY1, CHSY3, CHTF18, CHTF8, CHTOP, CIAO1, CIAO2A, CIAO2B,
CIAO3, CIAPIN1, CIB1, CIC, CIDEB, CILK1, CILP, CIMIP5, CIRBP, CIRSR, CISD1, CISD2, CISD3, CISH, CIT, CITED1, CITED2, CITED4, CIZ1, CKAP2, CKAP4, CKAP5, CKB, CKLF, CKLF-CMTM1,
CKS1B, CLASP1, CLASP2, CLCC1, CLCF1, CLCN2, CLCN3, CLCN5, CLCN6, CLDN1, CLDN16, CLDN6, CLDN7, CLDND1, CLDND2, CLEC16A, CLGN, CLHC1, CLIC1, CLIC2, CLIC3, CLIC4, CLINT1, CLIP1, CLIP2,
CLK3, CLK4, CLN3, CLN6, CLN8, CLOCK, CLP1, CLPB, CLPP, CLPTM1, CLPX, CLSTN1, CLSTN3, CLTB, CLTC, CLTCL1, CLU, CLUH, CLUL1, CMAS, CMBL, CMC2, CMC4, CMPK1, CMPK2,
CMSS1, CMTM4, CMTR1, CNBD2, CNBP, CNEP1R1, CNGA1, CNGA4, CNIH1, CNIH3, CNIH4, CNN1, CNN2, CNNM2, CNNM4, CNOT1, CNOT10, CNOT11, CNOT12, CNOT2, CNOT4, CNOT6, CNOT6L, CNOT7, CNOT9,
CNP, CNPY2, CNPY3, CNR1, CNR2, CNRIP1, CNST, CNTD1, CNTN2, CNTNAP1, CNTNAP2, CNTRL, COA1, COA3, COA4, COA5, COA6, COA7, COA8, COBLL1, COCH, COG1, COG3, COG4, COG5,
COG8, COIL, COL16A1, COL22A1, COL4A3, COL4A4, COL4A5, COL4A6, COL6A1, COL6A5, COL9A2, COLEC11, COLGALT1, COLGALT2, COMMD1, COMMD2, COMMD3, COMMD3-BMI1, COMMD4, COMMD6, COMMD7, COMMD8, COMMD9, COMT, COMTD1,
COP1, COPA, COPE, COPG1, COPS2, COPS3, COPS4, COPS6, COPS7A, COPS7B, COPZ1, COQ10A, COQ2, COQ3, COQ4, COQ5, COQ6, COQ7, COQ8B, COQ9, CORO1A, CORO1B, CORO2A, CORO7, COTL1,
COX11, COX14, COX15, COX16, COX17, COX18, COX7C, COX8A, COXFA4, COXFA4L2, CP, CPA5, CPAP, CPD, CPEB1, CPEB2, CPEB3, CPEB4, CPED1, CPLX2, CPOX, CPPED1, CPQ, CPS1, CPSF1,
CPSF3, CPSF4, CPSF7, CPT2, CPVL, CPXM1, CRABP2, CRACR2B, CRADD, CRAT, CRB3, CRBN, CRCP, CREB1, CREB3, CREB3L1, CREB3L3, CREB3L4, CREBL2, CREBRF, CREG1, CRELD2, CREM, CRHR1, CRIP3,
CRIPAK, CRIPT, CRIPTO, CRK, CRKL, CRLF3, CRLS1, CRNKL1, CROCC, CROT, CRPPA, CRTC1, CRTC2, CRTC3, CRYAB, CRYBB1, CRYBG1, CRYBG2, CRYGS, CRYM, CRYZL1, CS, CSAD, CSAG1, CSF1R,
CSF3, CSK, CSKMT, CSMD1, CSNK1A1, CSNK1D, CSNK1E, CSNK2A1, CSNK2B, CSPP1, CSRNP1, CSRNP2, CSTB, CSTF1, CSTF2, CSTF2T, CSTPP1, CT62, CTBP2, CTBS, CTC1, CTCF, CTCFL, CTDNEP1, CTDP1,
CTDSP1, CTDSPL2, CTF1, CTH, CTHRC1, CTIF, CTNNA1, CTNNA2, CTNNAL1, CTNNB1, CTNNBIP1, CTNND1, CTNS, CTPS2, CTR9, CTRC, CTSA, CTSB, CTSC, CTSH, CTTN, CTTNBP2, CTU1, CUEDC1, CUEDC2,
CUL1, CUL2, CUL3, CUL4A, CUL5, CUL7, CUL9, CUTA, CUX1, CWC22, CWC25, CWC27, CWF19L1, CXADR, CXCL2, CXCL3, CXCL8, CXCR6, CXorf38, CXorf58, CXXC1, CXXC5, CYB561, CYB561A3, CYB561D1,
CYB561D2, CYB5A, CYB5B, CYB5D1, CYB5R1, CYB5R5, CYBA, CYBC1, CYBRD1, CYC1, CYCS, CYFIP1, CYFIP2, CYLD, CYP11A1, CYP1A1, CYP20A1, CYP26A1, CYP2S1, CYP39A1, CYP3A43, CYP46A1, CYP4F22, CYP4F3, CYREN,
CYRIB, CYSRT1, CYSTM1, CYTH1, CYTH3, CZIB, DAAM1, DAB1, DACT1, DACT3, DAGLB, DALRD3, DAND5, DAP, DAPK1, DAPP1, DARS2, DAXX, DAZAP1, DAZAP2, DBF4, DBF4B, DBN1, DBNDD1, DBNDD2,
DBNL, DBP, DBT, DCAF1, DCAF10, DCAF11, DCAF12, DCAF16, DCAF17, DCAF4, DCAF6, DCAF7, DCAKD, DCBLD1, DCDC2, DCHS1, DCLRE1A, DCLRE1B, DCLRE1C, DCP1A, DCP1B, DCPH1, DCSTAMP, DCTD, DCTN2,
DCTN5, DCTN6, DCTPP1, DCUN1D2, DCUN1D3, DCUN1D5, DCXR, DDA1, DDB1, DDHD2, DDIAS, DDIT3, DDIT4, DDOST, DDR1, DDX1, DDX11, DDX17, DDX18, DDX19A, DDX19B, DDX20, DDX21, DDX23, DDX24,
DDX25, DDX27, DDX31, DDX39A, DDX39B, DDX3X, DDX41, DDX42, DDX46, DDX47, DDX49, DDX5, DDX51, DDX54, DDX55, DDX59, DDX6, DDX60L, DEAF1, DECR2, DEDD, DEDD2, DEF6, DEFB114, DEGS2,
DEK, DELE1, DENND11, DENND1B, DENND1C, DENND2A, DENND2B, DENND2C, DENND3, DENND4A, DENND4B, DENND4C, DENND6A, DENR, DEPDC1B, DEPDC4, DEPDC5, DEPDC7, DERL1, DERL2, DERPC, DESI1, DESI2, DET1, DEUP1,
DEXI, DFFA, DFFB, DGAT1, DGAT2, DGCR2, DGCR8, DGKA, DGKD, DGKQ, DGLUCY, DHCR7, DHDH, DHFR2, DHRS1, DHRS12, DHRS13, DHRS3, DHRS7B, DHRSX, DHX16, DHX29, DHX30, DHX32, DHX33,
DHX35, DHX36, DHX38, DHX57, DHX8, DHX9, DIABLO, DIAPH1, DIAPH3, DIMT1, DIO1, DIP2A, DIP2B, DIPK1B, DIS3, DIS3L, DIS3L2, DISC1, DISP3, DIXDC1, DKC1, DKKL1, DLAT, DLD, DLEU1,
DLG1, DLG3, DLG4, DLG5, DLGAP4, DLGAP5, DLL4, DLST, DLX1, DLX2, DMAC2L, DMAP1, DMBX1, DMGDH, DMKN, DMRTC2, DMTF1, DMWD, DMXL1, DMXL2, DNA2, DNAAF2, DNAAF3, DNAAF5, DNAAF6,
DNAH11, DNAH14, DNAI1, DNAJA3, DNAJB1, DNAJB12, DNAJB13, DNAJB14, DNAJB2, DNAJB4, DNAJB5, DNAJB8, DNAJB9, DNAJC1, DNAJC10, DNAJC12, DNAJC14, DNAJC16, DNAJC17, DNAJC18, DNAJC19, DNAJC2, DNAJC21, DNAJC24, DNAJC25,
DNAJC25-GNG10, DNAJC28, DNAJC3, DNAJC4, DNAJC5, DNAJC6, DNAJC8, DNASE1L3, DNASE2, DNHD1, DNM1, DNM1L, DNM2, DNMT1, DNMT3A, DNMT3B, DNPH1, DOC2A, DOCK1, DOCK11, DOCK2, DOCK4, DOCK7, DOCK8, DOCK9,
DOHH, DOK1, DOK4, DOLPP1, DONSON, DOP1A, DOP1B, DOT1L, DPAGT1, DPCD, DPF1, DPH2, DPH3, DPM2, DPM3, DPP3, DPP8, DPP9, DPY19L1, DPY19L3, DPY19L4, DPY30, DPYSL3, DPYSL5, DQX1,
DR1, DRAP1, DRAXIN, DRC11L, DRC12, DRC7, DRC8, DRC9, DRG2, DSC2, DSCR4, DSCR8, DSE, DSG2, DST, DSTN, DSTYK, DTD1, DTL, DTNA, DTWD1, DTWD2, DTYMK, DUS1L, DUS2,
DUS4L, DUSP1, DUSP10, DUSP13B, DUSP14, DUSP19, DUSP21, DUSP5, DUSP7, DUSP8, DUT, DUXB, DVL1, DVL2, DXO, DYM, DYNC1H1, DYNC1I2, DYNC2H1, DYNC2I1, DYNC2I2, DYNC2LI1, DYNLL1, DYNLL2, DYNLRB1,
DYNLRB2, DYNLT1, DYNLT2, DYNLT4, DYRK1A, DYRK1B, DYRK3, DYSF, DZIP1L, E2F3, E2F4, E2F5, E2F6, E2F7, EAF1, EAF2, EAPP, EARS2, EBAG9, EBF4, EBI3, EBNA1BP2, EBP, EBPL, ECE1,
ECE2, ECH1, ECHDC1, ECHDC3, ECI1, ECI2, ECM1, ECSIT, ECT2, EDARADD, EDC3, EDC4, EDEM1, EDEM2, EDEM3, EDF1, EEA1, EED, EEF1A1, EEF1A2, EEF1AKMT3, EEF1AKMT4, EEF1AKMT4-ECE2, EEF1E1, EEF1E1-BLOC1S5,
EEF2, EEF2K, EEFSEC, EEIG2, EFCAB10, EFCAB13, EFCAB14, EFCAB7, EFEMP1, EFEMP2, EFHB, EFHC1, EFHC2, EFHD1, EFNA3, EFNA4, EFNB2, EGLN1, EGLN2, EGLN3, EGR3, EHBP1L1, EHD1, EHD4, EHF,
EHMT1, EHMT2, EI24, EID1, EID2, EIF1, EIF1AD, EIF1AX, EIF1B, EIF2A, EIF2AK1, EIF2AK3, EIF2AK4, EIF2B2, EIF2B4, EIF2B5, EIF2D, EIF2S2, EIF2S3, EIF3D, EIF3F, EIF3J, EIF3L, EIF3M, EIF4A2,
EIF4A3, EIF4E, EIF4E2, EIF4EBP1, EIF4ENIF1, EIF4G3, EIF5, EIF5A, EIF5B, EIF6, EIPR1, ELAC2, ELANE, ELAPOR1, ELAPOR2, ELAVL1, ELAVL2, ELAVL3, ELF1, ELF2, ELF3, ELK4, ELL, ELL2, ELMO1,
ELMOD3, ELOC, ELOF1, ELOVL1, ELOVL5, ELOVL6, ELP1, ELP3, ELP4, ELP5, ELP6, ELSPBP1, EMB, EMC1, EMC10, EMC3, EMC4, EMC6, EMC9, EME1, EME2, EMG1, EMID1, EML2, EML3,
EML6, EMP3, EMSY, EMX2, EN2, ENAH, ENAM, ENC1, ENDOV, ENG, ENKD1, ENKUR, ENO1, ENO3, ENOX2, ENPP3, ENSA, ENTPD2, ENTPD3, ENTPD4, ENTPD6, ENTPD7, ENTPD8, ENTR1, ENTREP3,
ENY2, EOGT, EOLA1, EP300, EP400P1, EPAS1, EPB41, EPB41L1, EPB41L4A, EPB41L4B, EPB42, EPC1, EPC2, EPCAM, EPG5, EPHA1, EPHA2, EPHB1, EPHB4, EPHB6, EPHX1, EPM2A, EPN3, EPOP, EPOR,
EPRS1, EPS15, EPS8L1, EPS8L2, EPSTI1, ERAL1, ERAP2, ERBB2, ERBB3, ERBIN, ERCC1, ERCC4, ERCC5, ERCC6, ERCC6L2, ERF, ERFL, ERG28, ERGIC1, ERH, ERI2, ERI3, ERLEC1, ERLIN2, ERMAP,
ERMARD, ERO1B, ERP29, ERP44, ERRFI1, ERV3-1, ERVFRD-1, ERVK3-1, ESAM, ESCO1, ESCO2, ESD, ESF1, ESPL1, ESPN, ESR2, ESRP2, ESRRA, ESRRB, ESS2, ESYT1, ESYT2, ETFA, ETFB, ETFDH,
ETFRF1, ETS2, ETV1, ETV3, ETV4, ETV6, ETV7, EVC, EVC2, EVI2B, EVI5, EXD1, EXD2, EXD3, EXO1, EXOC1, EXOC2, EXOC3L1, EXOC3L4, EXOC4, EXOC5, EXOC6B, EXOSC1, EXOSC3, EXOSC4,
EXOSC6, EXOSC7, EXOSC8, EXOSC9, EXPH5, EXTL2, EXTL3, EYA1, EZH2, EZR, F11R, F2RL2, F2RL3, F8, FA2H, FAAH2, FAAP20, FABP3, FADD, FADS1, FADS2, FADS3, FAF1, FAF2, FAH,
FAHD1, FAM110A, FAM111A, FAM114A2, FAM117A, FAM117B, FAM120A, FAM124B, FAM131A, FAM131B, FAM131C, FAM133B, FAM135A, FAM13A, FAM13B, FAM149B1, FAM161A, FAM161B, FAM162A, FAM167A, FAM168A, FAM174B, FAM178B, FAM184A, FAM185A,
FAM193A, FAM193B, FAM199X, FAM20B, FAM216A, FAM218A, FAM219A, FAM220A, FAM222A, FAM222B, FAM227A, FAM227B, FAM228B, FAM229B, FAM234A, FAM234B, FAM241A, FAM241B, FAM32A, FAM76A, FAM76B, FAM78A, FAM89A, FAM89B, FAM8A1,
FAN1, FANCA, FANCB, FANCC, FANCD2, FANCE, FANCI, FANCL, FANCM, FANK1, FAR2, FARP1, FARS2, FARSA, FASTK, FASTKD1, FASTKD4, FASTKD5, FAT3, FAU, FAXC, FAXDC2, FBF1, FBH1, FBL,
FBXL12, FBXL14, FBXL16, FBXL17, FBXL18, FBXL19, FBXL2, FBXL6, FBXL8, FBXL9P, FBXO11, FBXO15, FBXO22, FBXO24, FBXO25, FBXO27, FBXO28, FBXO3, FBXO30, FBXO31, FBXO33, FBXO34, FBXO36, FBXO38, FBXO45,
FBXO46, FBXO48, FBXO5, FBXO6, FBXO8, FBXO9, FBXW11, FBXW2, FBXW5, FBXW7, FBXW8, FCER2, FCGRT, FCHO1, FCHSD2, FCRLB, FCSK, FDFT1, FDPS, FDX1, FDX2, FDXACB1, FDXR, FECH, FEM1A,
FEM1B, FEM1C, FEN1, FER, FERMT2, FERMT3, FERRY3, FES, FGD2, FGD4, FGD6, FGF1, FGF18, FGF2, FGF21, FGF22, FGF5, FGFBP3, FGFR1OP2, FGFR3, FGFR4, FGFRL1, FGGY, FHAD1, FHDC1,
FHIP1A, FHIP2B, FHIT, FHL1, FHOD1, FIBCD1, FIBP, FIG4, FIMP1, FIP1L1, FIS1, FKBP10, FKBP14, FKBP15, FKBP1B, FKBP2, FKBP3, FKBP5, FKBP7, FKBP8, FKBP9, FKBPL, FKRP, FKSG62, FLCN,
FLII, FLNA, FLNC, FLOT1, FLRT3, FLT3, FLT3LG, FLT4, FLVCR1, FLVCR2, FMC1, FN3K, FNBP1, FNBP1L, FNDC10, FNDC11, FNDC3A, FNDC3B, FNDC4, FNDC8, FNTA, FNTB, FOLR3, FOS, FOSB,
FOSL1, FOSL2, FOXA1, FOXA2, FOXA3, FOXB1, FOXD3, FOXG1, FOXH1, FOXJ3, FOXK2, FOXL1, FOXL2, FOXM1, FOXN2, FOXN3, FOXN4, FOXO3, FOXO4, FOXO6, FOXP1, FOXP2, FOXP4, FOXQ1, FOXRED2,
FOXS1, FPGS, FPR1, FPR2, FPR3, FRA10AC1, FRAS1, FRAT1, FREM3, FRK, FRMD4B, FRMD5, FRMD8, FRRS1, FRS2, FRS3, FRYL, FSCN1, FSD1, FSD1L, FSIP1, FST, FSTL4, FTCD, FTH1,
FTL, FTO, FTSJ1, FTSJ3, FUBP1, FUCA2, FUNDC1, FUNDC2, FUOM, FUT1, FUT3, FUT5, FUZ, FXYD3, FXYD5, FXYD7, FYCO1, FYN, FYRD1, FYTTD1, FZD1, FZD2, FZD4, FZD8, FZD9,
FZR1, G0S2, G6PC3, GAB1, GAB3, GABARAP, GABARAPL1, GABARAPL2, GABBR1, GABPA, GABPB1, GABPB2, GABRE, GAD1, GADD45A, GADD45B, GAL3ST4, GALC, GALE, GALK1, GALK2, GALM, GALNT12, GALNT4, GALNT5,
GALNT6, GALNT7, GALNTL5, GALT, GAN, GANC, GAPDH, GAPVD1, GAR1, GARIN5A, GARNL3, GARRE1, GARS1, GART, GAS1, GAS2, GAS2L1, GAS6, GATA1, GATA2, GATA5, GATAD1, GATAD2A, GATB, GATC,
GATM, GBA1, GBA2, GBE1, GCA, GCAT, GCFC2, GCGR, GCH1, GCHFR, GCK, GCKR, GCLC, GCLM, GCNT3, GCSAM, GCSH, GDAP1, GDE1, GDF1, GDF11, GDF15, GDF5, GDF9, GDI1,
GDPD1, GDPD4, GDPGP1, GEMIN2, GEMIN4, GEMIN5, GEMIN7, GEMIN8, GEN1, GET1, GET4, GFAP, GFI1, GFI1B, GFM1, GFM2, GFPT1, GFPT2, GFRA2, GFRA3, GFUS, GFY, GGA1, GGA3, GGACT,
GGCX, GGH, GGNBP2, GGPS1, GGT7, GHITM, GHRL, GID4, GID8, GIMAP8, GIN1, GINM1, GINS1, GINS2, GINS3, GIPC1, GIPC2, GIPR, GIT2, GJA3, GJB2, GJB3, GJC1, GLA, GLB1,
GLB1L, GLB1L3, GLDC, GLG1, GLI1, GLI3, GLIPR1, GLIPR1L1, GLIPR1L2, GLIS2, GLO1, GLOD4, GLOD5, GLRX, GLRX5, GLS, GLTP, GLUL, GM2A, GMCL1, GMDS, GMEB1, GMEB2, GMFB, GMIP,
GMPPA, GMPR, GMPR2, GMPS, GNA11, GNA12, GNA13, GNAI2, GNAI3, GNAL, GNAQ, GNAS, GNAT2, GNAZ, GNB1L, GNB4, GNB5, GNG10, GNG12, GNG3, GNG5, GNGT1, GNL1, GNPDA1, GNPTAB,
GNS, GOLGA2, GOLGA3, GOLGA4, GOLGA7, GOLGB1, GOLM2, GOLPH3, GOLPH3L, GOLT1A, GON4L, GON7, GOPC, GORAB, GORASP2, GOSR1, GOSR2, GOT1, GOT2, GP1BB, GP6, GPALPP1, GPAM, GPANK1, GPAT3,
GPAT4, GPATCH11, GPATCH3, GPATCH8, GPBP1, GPBP1L1, GPC4, GPHN, GPHRA, GPIHBP1, GPKOW, GPNMB, GPR107, GPR108, GPR137, GPR137B, GPR146, GPR148, GPR15, GPR157, GPR158, GPR160, GPR183, GPR21, GPR3,
GPR35, GPR63, GPR85, GPRASP3, GPRC5A, GPS2, GPSM3, GPT2, GPX3, GRAMD1A, GRAMD1B, GRAMD4, GRAP2, GRB7, GREP1, GRHL3, GRK1, GRK4, GRK6, GRM6, GRN, GRPEL2, GRWD1, GSDMA, GSDMB
